# flavin transferase activity

Organism: Pseudomonas aeruginosa PAO1
Source: Gene Ontology annotations
Aspect: molecular function
Evidence codes: IEA electronic annotation

Catalysis of the reaction: L-threonyl-[protein] + FAD = FMN-L-threonyl-[protein] + AMP + H+.

Genes annotated directly (1):
- PA2993 (hypothetical protein): enables, IEA

Identifier: GO:7770036
Synonyms: FAD:protein FMN transferase activity
Parent terms: is a phosphotransferase activity, alcohol group as acceptor
